craniosynostosis-scoliosis syndrome
Saccharomyces cerevisiae S288C, Alliance of Genome Resources disease annotations

A vitamin metabolic disorder characterized by coronal craniosynostosis and thoracolumbar scoliosis, in association with facial dysmorphisms including midface hypoplasia and hypertelorism, and congenital heart disease, mostly atrial septal defect that has material basis in homozygous mutation in the DHRS3 gene on chromosome 1p36, resulting in pathological excess of plasma retinoic acid.

Identifier: DOID:0070691
Synonyms: CRSS
Parent terms: is a vitamin metabolic disorder; is a autosomal recessive disease; is a scoliosis; is a craniosynostosis
Evidence codes: IEA electronic annotation

Associated genes (2):
- YDL114W (short-chain dehydrogenase/reductase): implicated via orthology, IEA based on DHRS3 (Hsa)
- TDA5 (Tda5p): implicated via orthology, IEA based on DHRS3 (Hsa)
